Brain imaging abnormality
Homo sapiens, Human Phenotype Ontology gene annotations

An anomaly of metabolism or structure of the brain identified by imaging.

Identifier: HP:0410263
Synonyms: Abnormal brain imaging
Parent terms: is a Abnormal nervous system physiology
Child terms with annotated genes: Abnormal brain positron emission tomography (24); Abnormal metabolic brain imaging by MRS (79)

Genes with this phenotype in their diseases (72):
- ABCD1 (ATP binding cassette subfamily D member 1): Adrenomyeloneuropathy (ORPHA:139399, frequent)
- ACP5 (acid phosphatase 5, tartrate resistant): Spondyloenchondrodysplasia (ORPHA:1855, frequent)
- ALG1 (ALG1 chitobiosyldiphosphodolichol beta-mannosyltransferase): ALG1-CDG (ORPHA:79327, frequent)
- ALG12 (ALG12 alpha-1,6-mannosyltransferase): ALG12-CDG (ORPHA:79324, occasional)
- AP2M1 (adaptor related protein complex 2 subunit mu 1): Epilepsy with myoclonic-atonic seizures (ORPHA:1942, occasional)
- APC2 (APC regulator of Wnt signaling pathway 2): Sotos syndrome (ORPHA:821, frequent)
- ATN1 (atrophin 1): congenital hypotonia, epilepsy, developmental delay, and digital anomalies (OMIM:618494)
- ATP10A (ATPase phospholipid transporting 10A (putative)): Angelman syndrome due to imprinting defect in 15q11-q13 (ORPHA:411515, occasional)
- ATP1A2 (ATPase Na+/K+ transporting subunit alpha 2): Alternating hemiplegia of childhood (ORPHA:2131)
- ATP1A3 (ATPase Na+/K+ transporting subunit alpha 3): Alternating hemiplegia of childhood (ORPHA:2131)
- BTD (biotinidase): Biotinidase deficiency (ORPHA:79241, frequent)
- CACNA1A (calcium voltage-gated channel subunit alpha1 A): Alternating hemiplegia of childhood (ORPHA:2131)
- CDC42 (cell division cycle 42): Takenouchi-Kosaki syndrome (ORPHA:487796, very frequent)
- CHD2 (chromodomain helicase DNA binding protein 2): Epilepsy with myoclonic-atonic seizures (ORPHA:1942, occasional)
- COL25A1 (collagen type XXV alpha 1 chain): Neurogenic arthrogryposis multiplex congenita (ORPHA:1143, occasional)
- CREBBP (CREB binding lysine acetyltransferase): Rubinstein-Taybi syndrome due to CREBBP mutations (ORPHA:353277, frequent)
- DEAF1 (DEAF1 transcription factor): Intellectual disability-epilepsy-extrapyramidal syndrome (ORPHA:468620, very frequent)
- DNM1L (dynamin 1L): DNM1L-related encephalopathy due to mitochondrial and peroxisomal fission defect (ORPHA:330050, frequent)
- DPAGT1 (dolichyl-phosphate N-acetylglucosaminephosphotransferase 1): DPAGT1-CDG (ORPHA:86309, occasional)
- DYRK1A (dual specificity tyrosine phosphorylation regulated kinase 1A): DYRK1A-related intellectual disability syndrome due to 21q22.13q22.2 microdeletion (ORPHA:268261, very frequent); Intellectual disability syndrome due to a DYRK1A point mutation (ORPHA:464311, frequent)
- EHMT1 (euchromatic histone lysine methyltransferase 1): Kleefstra syndrome due to a point mutation (ORPHA:261652, frequent)
- EIF2AK3 (eukaryotic translation initiation factor 2 alpha kinase 3): Wolcott-Rallison syndrome (ORPHA:1667, occasional)
- EP300 (EP300 lysine acetyltransferase): Rubinstein-Taybi syndrome due to EP300 haploinsufficiency (ORPHA:353284, frequent)
- ERGIC1 (endoplasmic reticulum-golgi intermediate compartment 1): Neurogenic arthrogryposis multiplex congenita (ORPHA:1143, occasional)
- FOXP1 (forkhead box P1): FOXP1 Syndrome (ORPHA:391372, frequent)
- HMBS (hydroxymethylbilane synthase): Acute intermittent porphyria (ORPHA:79276, occasional)
- IARS1 (isoleucyl-tRNA synthetase 1): Growth delay-intellectual disability-hepatopathy syndrome (ORPHA:541423, occasional)
- IARS2 (isoleucyl-tRNA synthetase 2, mitochondrial): Leigh syndrome (ORPHA:506, frequent)
- KCNQ2 (potassium voltage-gated channel subfamily Q member 2): Self-limited infantile epilepsy (ORPHA:306)
- KCNQ3 (potassium voltage-gated channel subfamily Q member 3): Self-limited infantile epilepsy (ORPHA:306)
- KMT2C (lysine methyltransferase 2C): Kleefstra syndrome due to a point mutation (ORPHA:261652, frequent)
- LGI1 (leucine rich glioma inactivated 1): Epilepsy with auditory features (ORPHA:101046)
- MAGEL2 (MAGE family member L2): Schaaf-Yang syndrome (ORPHA:398069, frequent)
- MICAL1 (microtubule associated monooxygenase, calponin and LIM domain containing 1): Epilepsy with auditory features (ORPHA:101046)
- MT-TL2 (mitochondrially encoded tRNA leucine 2 (CUN)): Alternating hemiplegia of childhood (ORPHA:2131)
- MTHFR (methylenetetrahydrofolate reductase): Homocystinuria due to methylene tetrahydrofolate reductase deficiency (ORPHA:395, frequent)
- NEXMIF (neurite extension and migration factor): Epilepsy with myoclonic-atonic seizures (ORPHA:1942, occasional)
- NF1 (neurofibromin 1): Neurofibromatosis type 1 due to NF1 mutation or intragenic deletion (ORPHA:363700, frequent); 17q11 microdeletion syndrome (ORPHA:97685, frequent)
- NIPA1 (NIPA magnesium transporter 1): 15q11.2 microdeletion syndrome (ORPHA:261183, frequent)
- NIPA2 (NIPA magnesium transporter 2): 15q11.2 microdeletion syndrome (ORPHA:261183, frequent)
- NSD1 (nuclear receptor binding SET domain protein 1): Sotos syndrome (ORPHA:821, frequent)
- PDP1 (pyruvate dehydrogenase phosphatase catalytic subunit 1): Pyruvate dehydrogenase phosphatase deficiency (ORPHA:79246, frequent)
- POLR1A (RNA polymerase I subunit A): acrofacial dysostosis Cincinnati type (OMIM:616462, 5/12)
- PRNP (prion protein (Kanno blood group)): Gerstmann-Straussler-Scheinker syndrome (ORPHA:356, frequent)
- PRRT2 (proline rich transmembrane protein 2): Self-limited infantile epilepsy (ORPHA:306)
- PURA (purine rich element binding protein A): Severe neonatal hypotonia-seizures-encephalopathy syndrome due to 5q31.3 microdeletion (ORPHA:314655, frequent)
- RAI1 (retinoic acid induced 1): PMP22-RAI1 contiguous gene duplication syndrome (ORPHA:477817, frequent)
- RELN (reelin): Epilepsy with auditory features (ORPHA:101046)
- RERE (arginine-glutamic acid dipeptide repeats): RERE-related neurodevelopmental syndrome (ORPHA:494344, frequent)
- RHOBTB2 (Rho related BTB domain containing 2): Alternating hemiplegia of childhood (ORPHA:2131)
- SATB2 (SATB homeobox 2): SATB2-associated syndrome due to a pathogenic variant (ORPHA:576283, frequent)
- SCN1A (sodium voltage-gated channel alpha subunit 1): Epilepsy with myoclonic-atonic seizures (ORPHA:1942, occasional)
- SCN2A (sodium voltage-gated channel alpha subunit 2): Alternating hemiplegia of childhood (ORPHA:2131); Self-limited infantile epilepsy (ORPHA:306)
- SCN8A (sodium voltage-gated channel alpha subunit 8): Self-limited infantile epilepsy (ORPHA:306)
- SCYL2 (SCY1 like pseudokinase 2): Neurogenic arthrogryposis multiplex congenita (ORPHA:1143, occasional)
- SH2B1 (SH2B adaptor protein 1): Proximal 16p11.2 microdeletion syndrome (ORPHA:261197, frequent)
- SIM1 (SIM bHLH transcription factor 1): SIM1-related Prader-Willi-like syndrome (ORPHA:398079, frequent)
- SIN3A (SIN3 transcription regulator family member A): SIN3-related intellectual disability syndrome due to a point mutation (ORPHA:500166, very frequent)
- SIN3B (SIN3 transcription regulator family member B): SIN3-related intellectual disability syndrome due to a point mutation (ORPHA:500166, very frequent)
- SLC1A3 (solute carrier family 1 member 3): Alternating hemiplegia of childhood (ORPHA:2131)
- SLC2A1 (solute carrier family 2 member 1): Alternating hemiplegia of childhood (ORPHA:2131); Epilepsy with myoclonic-atonic seizures (ORPHA:1942, occasional)
- SLC6A1 (solute carrier family 6 member 1): Epilepsy with myoclonic-atonic seizures (ORPHA:1942, occasional)
- SNRPN (small nuclear ribonucleoprotein polypeptide N): Angelman syndrome due to imprinting defect in 15q11-q13 (ORPHA:411515, occasional)
- SPRED1 (sprouty related EVH1 domain containing 1): Legius syndrome (ORPHA:137605, very rare)
- SYNGAP1 (synaptic Ras GTPase activating protein 1): Epilepsy with myoclonic-atonic seizures (ORPHA:1942, occasional)
- TBL1XR1 (TBL1X/Y related 1): Pierpont syndrome (ORPHA:487825, frequent)
- TREX1 (three prime repair exonuclease 1): Retinal vasculopathy with cerebral leukoencephalopathy and systemic manifestations (ORPHA:247691, frequent)
- TUBG1 (tubulin gamma 1): 15q11.2 microdeletion syndrome (ORPHA:261183, frequent)
- UBE3A (ubiquitin protein ligase E3A): Angelman syndrome due to imprinting defect in 15q11-q13 (ORPHA:411515, occasional)
- USP7 (ubiquitin specific peptidase 7): Hao-Fountain syndrome due to 16p13.2 microdeletion (ORPHA:500055, very frequent)
- VPS33A (VPS33A core subunit of CORVET and HOPS complexes): Mucopolysaccharidosis-like syndrome with congenital heart defects and hematopoietic disorders (ORPHA:505248, occasional)
- WDR26 (WD repeat domain 26): Intellectual disability-seizures-abnormal gait-facial dysmorphism syndrome (ORPHA:513456, frequent)

Genes in whose patients this phenotype was looked for and not seen (5):
- DHPS (deoxyhypusine synthase): neurodevelopmental disorder with seizures and speech and walking impairment (OMIM:618480, 0/4)
- TUBB6 (tubulin beta 6 class V): facial palsy, congenital, with ptosis and velopharyngeal dysfunction (OMIM:617732, 0/3)
- CACNG2 (calcium voltage-gated channel auxiliary subunit gamma 2): intellectual developmental disorder, autosomal dominant 10 (OMIM:614256, 0/1)
- HMGCR (3-hydroxy-3-methylglutaryl-CoA reductase): muscular dystrophy, limb-girdle, autosomal recessive 28 (OMIM:620375, 0/5)
- TELO2 (telomere maintenance 2): TELO2-related intellectual disability-neurodevelopmental disorder (OMIM:616954, 0/6)

Further genes annotated to more specific terms (100):
ACAT1, ADORA2A, AKT1, ALDH3A2, APOE, ASPA, ASPNAT, ATAD3A, BAP1, CACNA1G, CHMP2B, COG8, COQ2, COQ4, COX11, COX16, CYP27A1, ECHS1, FARS2, FASTKD5, FBXL4, FBXO28, FDFT1, FOCAD, GALC,
GAMT, GATM, GCSH, GFM2, GRM7, GRN, HPDL, HSD17B10, HTRA2, IBA57, ISCA1, ISCA2, KARS1, LIPT2, LYRM4, LYRM7, MAPT, MECR, MPV17, MRPL39, MRPS34, MT-CO1, MT-CO2, MT-CO3, MT-ND1,
MT-ND4, MT-ND5, MT-ND6, MT-TF, MT-TH, MT-TL1, MT-TQ, MT-TS1, MT-TS2, MT-TW, MTRFR, NAXE, NDUFAF6, NDUFB7, NF2, NFU1, NGLY1, PDGFB, PIK3CA, POLR3A, POLRMT, PPP2R5C, PSAP, PSEN1, PSEN2,
RPIA, SDHAF1, SDHB, SDHD, SLC25A12, SLC35A2, SLC39A8, SLC6A8, SMARCB1, SMARCE1, SMO, SQOR, SQSTM1, SUCLG1, SUFU, SV2A, TBCK, TEFM, TERT, TMEM106B, TRAF7, TRANK1, TREM2, VARS2, VCP
